# 520 min post first-cleavage Ce

Organism: Caenorhabditis elegans
Source: WormBase development annotations

The time period encompassing the 520th minute post first cleavage at 20 Centigrade with respect to Sulston's lineage tree.

Genes expressed at this stage: WBPaper00040986 (56):
ges-1, ttx-3, nhr-171, myrf-2, lin-39, gadr-1, pha-4, cdc-5L, egl-5, ceh-21, lin-26, sup-37, tps-2, C50F7.5, madf-10, C25D7.10, attf-4, ceh-16, mab-5, nhr-25, nhr-49, lsy-27, nhr-69, pgp-3, ama-1,
mnm-2, elt-6, cnd-1, rad-54.L2, ceh-43, ceh-41, nfyb-1, nhr-23, tbx-8, moe-3, elt-1, zip-8, pal-1, glp-1, die-1, dsl-1, egl-27, cep-1, R144.3, F21D5.9, fkh-4, ceh-6, saeg-2, rbm-26, dhhc-10,
sdz-28, alr-1, unc-130, nhr-68, swsn-7, eor-1

Identifier: WBls:0000631
Parent terms: is a occurrent; is a C. elegans life stage occurring during 2-fold embryo; part of 2-fold embryo Ce
